# transcription regulator activator activity

Organism: Saccharomyces cerevisiae S288C
Source: Gene Ontology annotations
Aspect: molecular function
Evidence codes: IGI genetic interaction; IMP mutant phenotype; IPI physical interaction

A molecular function regulator that increases the activity of a transcription regulator via direct binding and/or post-translational modification.

Genes annotated directly (2):
- STM1 (Stm1p): enables, IGI with IFH1 (part of ribosome biogenesis; has input IFH1) PMID:40315826; IMP (part of ribosome biogenesis; has input IFH1) PMID:40315826
- KAR4 (Kar4p): enables, IMP PMID:29695607; IPI with STE12 PMID:29695607; IMP PMID:41732116

Identifier: GO:0140537
Parent terms: is a molecular function activator activity
